# Plerixafor

Organism: Homo sapiens
Source: DSigDB
Evidence: approved drug, ChEMBL activity

Targets (4):
- MEN1 (menin 1): Potency 22387.2 nM; Potency 31622.8 nM
- CXCR4 (C-X-C motif chemokine receptor 4)
- CCR2 (C-C motif chemokine receptor 2)
- KMT2A (lysine methyltransferase 2A): Potency 22387.2 nM; Potency 31622.8 nM
